Set: VI, left, lateral hemisphere
Species: Homo sapiens
Database: Harmonizome dataset Allen Brain Atlas Adult Human Brain Tissue Gene Expression Profiles
Set type: tissue
Association: gene-tissue associations by differential expression of gene across tissues
Measurement: gene expression by microarray

High expression (1644):
MACROH2A2, ZNF45, DCP2, TRMT1L, PTEN, MGAT2, RNF103, SUMO2, CBR3, KRABD1, PSD3, BEND3, STAC3, USP1, CASP8AP2, ZFP82, EIF1AX, MRAP2, GSE1, MGAT4A, PABIR1, LOC100130700, SMAD4, BEND3P3, RPL9,
PALB2, ZNF287, FAM76B, CARMIL1, GTF2A1, SOX4, HNRNPH1, MAP2K6, EIF2S2, MRGPRF, CGRRF1, LGALS3, SVBP, SIRT1, HSD17B11, RAX2, DENND4A, HDX, BAZ1B, C3orf38, POU5F2, LOC646127, ANAPC10, LIN7C, DEK,
SMAD1, PRKAB2, C11orf58, THAP12, ANKRD36B, RBM27, ZNF222, FBXO5, SYNGR4, ZNF433, LYSMD3, LINC01003, WTAP, SECTM1, ZNF292, ZSWIM1, RPL14, TIA1, GPBP1, LTBP3, LIN9, ZNF233, CHIC2, ZNF180, TRAPPC2,
RPL34, CNOT6, FAM110B, RNFT1, MYNN, ICE2, MBD4, SYF2, TTC33, ANKRD12, ZNF14, PCGF3, GINS1, TAS2R20, SRSF10, EAPP, DGKE, PTX3, GKAP1, ADAMDEC1, PURG, MAD2L2, PDK1, IER3IP1, ELF2,
PCSK9, SEC22A, PUM2, GABRA6, FRAT1, HAUS3, SESN1, MCMBP, CCNQP1, H3Y1, GPT, MRPL39, ARF6, MFAP3, USH1G, RBBP6, DESI2, ZBTB14, RPL15, CCT2, NRIP1, MYL4, ZBED5, RABGGTB, GTF3C4,
ZNF302, CAND1, SOCS5, USP15, PRH1, RSBN1L, RMND5A, TMSB15B, SLC9D1, MAIP1, SLC2A12, REV1, TNRC6B, TIGD6, LCLAT1, POLR1D, ZNF407, MARCKS, ANKRD49, ZUP1, TDP2, PRIM1, TRA2B, DDX31, TDG,
POLR2H, H4C3, ZBTB41, HNRNPA3P1, CNEP1R1, PAXIP1-DT, ESCO1, CYB5A, CREBZF, NKAPD1, ZNF583, LOC730268, TOP2B, TMEM161B, H3-3A, MAF, INTS6, KIF25, PSIP1, H4C5, GEMIN4, ZNF143, BCL2L15, SRFBP1, MBTPS1,
CTDSPL2, QRICH1, CNOT2, ZFY, CAMSAP1, PRSS33, KIAA1586, SLC10A5, SMC5, THAP2, LINC00900, CPEB4, PCNA, SLAIN2, ANP32A, KDM4C, TERF1, NAB2, PDCD6IPP2, HTR5A, RBM26, PSMD6, EML5, ZC3H6, BLOC1S4,
ANP32E, ZDHHC21, LINC00526, ZNF112, CYB5R4, GRIA4, PPM1D, ZDHHC2, GIN1, ZNF638, ERRFI1, SMCHD1, ZNF770, ZNF678, DHX29, KBTBD7, PDIK1L, LINC01205, CCDC59, ANKRD36C, RBM7, MTERF1, POLE3, ARID4B, SETX,
HEATR3, ABHD13, LINS1, PHIP, SRSF8, VPS26A, PMS1, MCU, NBPF1, SBNO1, ZIC2, PLPP6, H3P6, ELP4, ZBED8L, PCMTD2, PRPF18, NACA2, MEX3A, PCDHGB3, CUL3, CTDSP1, RAB28, CCDC144A, TMEM109,
PRO2012, RPL7, MGARP, METTL13, KIN, JMJD1C, UBA2, RBM15, PSG3, ZNF596, LCOR, RRP15, MIR4453HG, RPL17, MPV17L, CGGBP1, AFTPH, FGF5, NAB1, FLJ37201, ELOA, KCND2, TSNARE1, BUB1B, MORC3,
POLR3C, ZNF304, CREB1, RRH, NAA16, SHPRH, METTL25, FCHO2, H3C13, FAM13A, DOP1A, NUP62, PCDHA8, ZNF879, PRSS55, PGM5-AS1, LOC644006, LSM6, RPS27A, RFXAP, NFKBIE, PLG, POU2F1, RPAP2, LOC649294,
BDP1, RAD23B, ZNF738, MINDY2, RAB33B, RSRC2, IRS1, ZNF644, CBLL1, RPIA, BRWD3, DCLRE1B, FBXO4, H4C1, CWC22, TIMM9, MCPH1, ZNF681, P4HB, ABCD2, PDE12, SS18L1, YEATS2, ST7, ZNF267,
CCT4, NUDCD1, H3-3B, MSL2, SMC3, RIOK2, LOC100131471, SRSF11, TAS2R45, ZNF280D, BTN2A1, HNRNPD, H3-5, ZNF496, GNPNAT1, RINT1, SYNCRIP, CPSF6, RSL24D1, MTCL1, RBM12, ZNF709, RTL5, HELQ, SLF1,
NR1D2, EIF2S3, PCMTD1, ZNF200, ZNRF2P1, SCAF8, RNF138, ZNF786, RPL13AP3, LINC01560, LRRC3B, SLC2A3P1, SLC9A3-OT1, GRIK2, POLR2B, TMPO, XRN1, ZNF589, TBC1D23, RNF146, CNOT6L, BAG5, MEX3C, LATS1, ALG10,
LOC441728, YTHDC1, CHD1, MBLAC2, MBTD1, ZNF416, HOOK1, SINHCAF, CST6, RSF1, BTF3P11, VPS37A, XIRP1, VAPA, C18ORF21, MATCAP2, TARDBP, SERBP1, VPS29, NUP54, ZNF543, BCLAF1, TCAIM, COG6, ZNF473,
BMPER, MPZL3, ZBTB38, FBXO22, RWDD4, IQSEC3P3, ANKRD28, OBI1, PLCL2, MEPCE, SNRK, EPM2AIP1, PCF11, ARID2, ALG10B, KBTBD4, RPS8, GPR137C, ZNF566, SLC25A27, DIS3, MKRN2, ZNF160, ZSCAN16, ZNF559,
ZSWIM5, ZNF484, CCDC85C, SUMO4, HNRNPA1, LOC728485, EIF3E, ZNF300, PPFIA1, GNPDA2, KRT10, PAN3, TTBK1, HACD1, YAE1, PLD5, DACT1, SEPHS1, ZNF468, MED30, CRTAM, SRSF7, SMNDC1, MBIP, ZNF441,
ATOSA, ARRDC3, UTP18, MIEF1, ZNF197, GUCA2B, FUT9, LGALSL, ZNF670, MSTN, APMAP, KCNJ3, NEMP1, CEP57, LRCH3, PPP6R3, PUS7L, RCOR3, VPS54, NXT1, VPS13B, SNIP1, HSPA14, MBTPS2, ZBTB44,
CRAMP1, MIER1, PKN2, SENP7, NBPF15, AREL1, ADPRM, ZNF823, LOC731157, RPL22, CMTM2, PANK3, CD2AP, KMT5B, CCDC82, CCDC18, CCNG2, ZNF248, PUS3, CA10, ASPH, CNTN6, TOP6BL, EIF2A, FMR1,
SF3B3, ACSF2, ZNF518A, LOC729409, RPS7, H3C11, APPL1, ERP44, ZNF382, STPG4, FAF2, GCK, RPS3, LGR4, CRK, NMRK1, BACH2, RIPK3, ZSCAN26, EDRF1, SLIRP-OT1, PPM1B, SGCZ, ZNF747, DEPDC1,
TAF7, TNF, RXFP4, ZNF761, POLR2D, EOMES, NUP88, ZNF12, ZNF521, CEP78, GOLGA6C, ZC3H7A, WDR33, ERC1, MPLKIP, COQ10B, RPL12, ZNF830, CHD9, LOC100129104, TPRKB, TTF1, SMIM13, ATRX, TCAM1P,
TBC1D9, HIPK1, KAT7, MON2, MFSD6L, USP47, ZNF121, NOVA1, ATAD2B, ZNF57, RNF148, METAP2, PPIG, DPH6, SCAND3, EPB41L5, RESF1, DIPK2A, ANGPTL7, FAM135A, RSBN1, GPHRB, C3orf62, DUS1L, STAM,
RPL18, GCNT2, ZNF223, HNRNPA3, ZDHHC17, LHFPL6, ZNF669, PRKRA, MPHOSPH9, TENT4B, KANSL1, AQR, TFAMP1, ARMC8, SASS6, HSD17B13, ADAM22, MALT1, B4GALT4, ZNF595, YEATS4, RANBP1, ZBTB34, LXN, ZNF845,
MCTP1, NUP58, YY2, ZNF274, ZNF34, PDE3B, PM20D2, MICA, COL13A1, THSD1, ASB7, GNE, RAB3IP, FBXL5, NFIA, SCLT1, CASP12, AEBP2, LOC493754, NEUROG2, LIN7A, ZNF567, CTDSP2, MAGOHB, LACTBL1,
ZNF283, TCEANC, TDRD6, GID8, RPS4X, EPB41L4A-AS1, CERKL, PROSER1, OR10K1, PLEKHA8, SLC38A9, SRSF3, ATF7, RPL5, CAPN14, PPP1CC, HNRNPDL, PSMA1, SLC33A1, WASF3, ZNF519, ZNF625, ALOX5, RIC1, RPL3P2,
UHRF2, HNRNPA1L2, TSHZ1, ZNF383, RIPPLY2, GRK5, VIRMA, RPL35A, LOC728175, SYCE2, PARGP1, PCDHGB7, RRN3, PRIM2, FKBP3, ZNF784, EDEM3, LOC285074, HNRNPR, EPC2, CCDC117, ZNF354C, SENP1, LOC100506282, TAS2R43,
DENND6A, LOC157562, TAF2, CRHR1, MARCHF7, TRIM4, GEMIN2, IBTK, KLF11, ZNF343, SFPQ, UTP14C, ZKSCAN7, CHD2, ATP11B, GRPEL2, MED17, OSER1, ATAD5, BANK1, RBMXL1, ZNF251, PEX13, SPOP, RPS6KB1,
RBAK, BICRAL, SMG1, SMG1P1, AFF4, PCGF6, NAA15, GLMN, ZNF28, H3C3, KHDRBS1, ZNF680, HNRNPM, ZBED4, ZNF660, RALGAPA1, NUP42, CCNJ, HEXIM2, GABPB1, ZNF561, ZNF451, ZNF501, PDLIM1, LCAT,
USPL1, KCTD6, DUSP5, MARK3, SREK1IP1, URB2, ZNF250, ZNF140, RCHY1, TUBE1, TMSB15A, CEP85L, ZNF800, ZMYM6, ZFX, RLF, GPN3, GPATCH1, VEPH1, LOC554206, ZBTB10, RPS21, ZNF253, CDK12, RPS3A,
DKFZP586I1420, CRY1, CCDC148, HAUS1, THPO, MIRLET7BHG, POFUT3, NBEAL1, NPM1P39, LINC00312, ZNF493, THRAP3, GABPB1-IT1, RYK, KRIT1, ARL5B, LUC7L2, TEX30, ZNF776, STAG2, CCDC144NL, ZNF282, BTBD7, H3C8, CARNMT1,
PCM1, NPAT, EPC1, ZNF354B, SNW1, ZNF600, USP32P2, ATL2, GZF1, SNHG29, POLB, ZIC1, VCAN, ZNF175, ZNF655, PIWIL2, RBM41, C10orf62, ING3, ZNF281, LOC643201, BCL2A1, PRPF38B, CENPC, RASA2,
CDK8, MKNK2, IMMP1L, SMPDL3A, SETD2, LCMT2, ANO1, ZNF232, RNF183, RAPGEF6, SUPT16H, PGBD3, XPA, COMMD3, ZDHHC7, TFAM, PHTF1, PCIF1, RAB23, ZNF547, UTY, BOD1L1, SHCBP1, PARK7, FGF20,
LOC100289230, AP4S1, ZNF442, PRIMPOL, ZNF230, ZNF211, CHAMP1, ZNF79, CDC42EP4, H1-2, STAG1, RFC3, TSPAN9, CEP68, ZNF507, NSD3, LRRC37A16P, U2AF1, MRPS31, ZBED8, LSM14B, HLTF, PCDHB15, SHMT2, ZNF699,
ABT1, WHAMMP3, PIK3R3, RPL13AP20, KLHL28, SMYD3, CRYZL1, TM9SF2, PTPN2, MTERF2, FNBP4, LYST, ZHX1, TRMT11, HNRNPA1P12, SKI, RFX7, ESYT3, ING2, INSM1, HYCC2, ZKSCAN4, ASB8, TAS2R30, DENND4C,
LIF, SFRP1, PIGH, PRP4K, ADAMTS5, LNX2, ZNF782, WHAMM, DNASE1L3, RNF34, MED7, PRPF38A, DRG1, ZNF562, GOLGA4, DEFB121, LOC114224, THAP1, EED, RPRD1B, STYX, SLC35A1, CPN2, EIF3LP3, CCDC138,
PHC3, VEGFD, BPTF, EPB41, PGM2, SENP6, G2E3, EEF1AKMT2, SELENOK, ZNF234, ZNF430, ATF1, AFG2B, AFG2A, IQCC, RNF111, ABHD6, PXN, TRIM9, MED13L, RNF8, CLP1, PRKAB1, CCT8, KDM6A,
RBM39, MAGOH, PRRC1, SPTY2D1, RFESD, ZNF134, PCBP1, SPDYE5, CTSF, TCF19, VSIG8, FABP7, ZFC3H1, BBS10, BRPF1, KLHL3, GCC1, NUP98, ZCCHC4, ZC3H11A, SYCP3, ORC4, SETDB1, PRUNE1, HERC3,
ZNF320, ERCC5, RC3H1, PCDHGB8P, MED23, PHF3, C2CD5, RPL21, ESM1, NPM1, ZNF418, SLC24A5, XPO1, H2AC21, CDC23, NRF1, CCDC73, RALGAPA2, ZNF318, PCDHA11, ZP1, ZNF813, ARB2A, SMIM19, BAZ2B,
RAD21, ZBTB6, NAXD, ANAPC16, DCAF8L2, ZNF337, CCAR1, NEU1, ARHGAP4, CCNL1, FAM53C, AKAP9, ADAM9, ELMO2, NARS2, FUT2, KCNRG, GRM1, COPB1, PAPOLB, TBP, GOLGA8A, CRB1, PGM5, RCOR1,
MFAP1, CAPN15, HDDC2, MTPAP, ARIH1, H3-4, MAP3K21, HGC6.3, KDM2B, PCID2, PGCKA1, MYEF2, KAZN, CNTLN, KLRA1P, FSD2, NRG4, RRM2, SMG1P2, OR13J1, PLA2R1, MTHFR, RBM4B, SYT4, CCSER1,
USP34, RICTOR, LOC100286946, ZNF781, PAFAH1B3, DNMBP, ZNF236, RPL26, ZNF420, KPNA5, VPS72, MTRF1, NDP, USP37, PPM1H, PLA2G2C, SUN1, FKBP14, ACVR2B, H1-4, NBPF11, RUNDC3B, NIBAN3, UBAC1, OR7C2,
ZNF528, DSCC1, LSM8, SECISBP2, H2AZ1, TOPORS, LOC100131289, C2orf15, SUZ12, HOXD9, TRAPPC8, HNRNPH3, KHDC4, ZNF627, FIGNL1, TMEM128, H2AC8, MGC70870, ZNF578, SLC26A5, EXO5, PPP4R3B, ZNF22, EEF1A1, WSCD2,
CTBP2P5, FLT3, RPL27A, TMEM177, TRIM13, ZNF585A, CEL, DAZAP1, RPA1, SKA2, SS18L2, SLC16A9, PIWIL4, AASDH, TIAM1, LINC00667, THUMPD1, PELI2, ABHD18, NR3C1, PER3, C9orf72, PIKFYVE, CWF19L2, DCP1B,
OXSR1, SCNM1, USP3, MED6, POGLUT2, KMT2E, MICAL2, HPX, HMGN2, ALG2, ZNF132, ZNF227, OSGEPL1, TXNL4B, DET1, ALS2, ZNF256, SYNE2, RIT2, SNX25, CCDC89, NT5C3A, CFAP299, ZNF836, CDK13,
DPY19L1P1, ZNF432, REL, ZNF582, KRT18P55, HMGN2P46, NFIB, ZFPM2, NAPRT, DUSP11, H2BW2, KIF20B, ZNF429, PNISR, NUP107, PCDHA9, CEP120, TIFA, USP44, ZMYM1, NOL11, ZRANB2, LGALS12, HMGXB4, MICB,
RHOXF1, LOC441204, ZNF546, RALGAPB, AQP3, PANK1, HIF1A, TENT4A, HERC2P4, NMD3, MICU3, RELN, HELLS, ZNF419, NHEJ1, PWWP2A, BEND7, DMC1, HPS4, BTBD3, LYSMD1, NR2C1, POT1, USP45, CDKN1B,
RPL4, PDLIM3, LRRC40, ANK3, LINC00473, KATNBL1, TP53TG3, RNF2, NCOA5, RMP64, SETMAR, SUFU, MTO1, CADPS2, KAT5, QSER1, MGC16142, ZFP37, FAM184A, TRIM55, ZNF77, ZNF639, TTC17, SUSD6, RUFY2,
PIP5KL1, CBLB, NUAK2, H4C14, GIPC3, CDKN2AIP, RAD51AP2, MTMR7, CLVS2, RNF166, GGNBP2, MNAT1, ZNF793, DNAJC12, ZNF605, TPCN2, DDX46, ZNF555, TRABD2B, UBA6, CTCF, TGS1, FANCM, DVL2, SF3B1,
NTM, PCDHGB4, KLRG1, SERTAD3, SLC35G2, PDCD2L, XYLB, TSTD2, EIF4B, ZFP91, ZNF529, DBIL5P, MPP7, DDX50, TDRKH, BMS1P1, MLLT10, C2orf42, GTF2E2, RPL21P44, EXOSC7, SPMIP4, RIF1, LRRC47, RBIS,
ZNF417, SYCP2L, FSAF1, RBBP4, ARL17A, ANKRD23, ZNF525, C17orf58, RRAGD, CKAP2, PYDC1, NACAD, EPHB1, TCF4, SLC35A3, VCPKMT, DCAF13P3, CUL4B, KCNK1, PPP4R3A, OR13A1, GSTA4, BCLAF3, MAML1, TLL1,
KLHL9, PPHLN1, SALL2, SEC62, ZBTB18, RPL11, TLCD3A, C9orf153, ULK2, MXD1, TFB2M, ERCC6L2, EIF2B3, DCBLD2, WDCP, PIGU, BAGE, PPP1R15B, MED20, HNRNPA0, MZT1, URI1, UBE2E3, ZSCAN31, NOP14,
CTNNB1, ZNF141, ZKSCAN8P1, RETREG3, CIART, ZNF880, LOC392145, TBL1XR1, FOXJ2, TBC1D3F, ZNF549, COQ10A, EXOSC9, CLEC4M, ZRANB1, ZNF586, DEPP1, DEPDC5, DCUN1D2, SAV1, FASTKD3, EIF2B4, TFAP2A, SLC26A2, SNRPB,
ZNF556, PDCD2, MOGAT2, PDCD4, ZSCAN25, POLR3F, DUSP10, SRCIN1, LMBRD1, GNRHR2, CSTF1, MAN1B1, POLH, LOC100133131, COQ8A, PAK5, MSH6, CLK2, YTHDC2, DUSP12, NUP153, AHCTF1, ZNF30, ZNF148, PLEKHO1,
HNRNPK, SMARCD2, EDEM2, BFAR, DRAXIN, FOXN3, SRSF1, SKIC3, GPR83, ARL5A, CBS, LOC100133299, YIPF6, MED1, ETAA1, JPT1, PECR, ZNF792, UBN2, MAB21L1, AMMECR1L, CCZ1, RABGAP1L, C8orf76, ILF3,
SCN2A, INIP, EP300, HBS1L, KDM4D, CHN2, SPRY2, MXD4, ZNF155, ROR1, PARD6B, SLC19A2, GFRA3, ZNF599, KTI12, MYMK, MB21D2, NSD1, MTF2, PCGF2, NUP160, LOC284837, ANKRD10, PPT2, NUCLEOLIN,
MAP3K1, SUGT1P3, CCNT2, MAP3K9, LRRN4CL, DDIT4, ZNF273, YTHDF2, SUMO1, PLGLB1, COPG2, PARL, RPL24, ZNF671, SNHG10, IGBP1, ZNF461, NANOG, BCCIP, TAS2R31, EXPH5, CHD7, GALNT7, PRRC2C, SEC14L1,
CSNK2A3, HMGN1, INO80, KIAA1143, PRDM10, ACSBG2, MAPK6, CCT7, ZFYVE28, PAXBP1, DNMT3B, FAAH2, LMAN2L, RUMY4, ANKRA2, ZNF26, FBXO31, HP1BP3, MIER3, TRIM68, VAMP4, ZNF3, ZNF700, TRIR, ARNT,
PLGLB2, TXNDC15, NKTR, UBE2J2, ZNF17, SLTM, RPL23AP32, OR2G6, PDC, SUMO1P1, MCM3AP-AS1, RBM23, ZNF780A, L2HGDH, GPR19, TRPM7, PPM1A, ZNF550, CDH7, USP42, LOC100287430, YTHDF1, NDST3, HNRNPU, TRIM62,
NHLRC2, ZNF726, PISD, TRANK1, ARSK, TAF4, ZNF816, TUT4, TMEM39A, GPLD1, RNF5, LOC220729, ZCWPW1, ZNF350, NBPF3, TRAPPC11, TTI2, PRPSAP2, ZNF154, RNF144A, GLCE, TMEM178A, LOC100287049, RPL17P50, UNC80,
KDM7A, TRIM32, TIMM21, TAS2R14, STXBP5L, DCAF1, PRMT1, UNC79, ZFP30, ZNF439, SNHG17, HNRNPLL, TBC1D2B, FBXO48, EMSY, CIRBP, CLK4, LOC387820, POP1, UHRF1, ORC5, MAGEE2, SMIM8, THAP11, KIF1B,
PDE4DIP, LSM14A, CSPP1, ANKLE2, TOR1B, ZNF564, WDR89, ATG10, PRSS38, TRMT61B, IGSF21, PQBP1, NBEA, PRPF39, MTMR1, ACBD6, LAGE3P1, ENO2, FAM218A, THUMPD2, RPS15, MAPK14, FIGNL2, ZDHHC13, SVEP1,
ST7-AS1, RPL6, RAB43, RP9, SEC24B, HPCAL1, TSLIG3B, PRORSD1P, LONRF3, RPP14, GPR171, PLAGL2, SYT14, ZNF212, ZC3H12A, CEP170, ZNF616, STMND1, UNC13C, COIL, CHD1L, TMCC1, UBXN7, SRPK1, PAXIP1,
IL17RB, B3GALNT2, RBFOX2, SPESP1, INPP5B, DHX15, SUV39H2, CHTOP, TIGD2, RSL1D1, NFYA, SNCAIP, BTAF1, SRSF4, DOLPP1, SEC24A, H4C2, CALML4, LINC00619, GIT2, ZNF284, XAGE3, NUP205, RCE1, PTGR3,
LIPJ, POLA2, EXOSC8, GARRE1, ANKRD36BP2, KHDC3L, LOC389765, CTBP2, CCDC107, NHERF1, ZBTB35, ZSCAN21, TMUB2, CCNE1, CSNK1A1, ATP6V1G2, IGIP, ZNF844, DNM3, PAG1, NRXN3, LOC648771, ITGAE, TMEM62, CHMP5,
TRAPPC2B, AARS2, SIPA1L3, BAGE4, FREM1, ZBTB8A, API5, STK17A, GRK4, DFFB, RIC3, PTCHD1, ZNF526, SPATA9, FAM133B, ARFGEF3, ZNF654, SPIN3, JADE1
